Organism: Homo sapiens
Source: Enrichr library Rummagene signatures
Set type: gene sets mined from supplementary tables of open-access papers
Resource: https://rummagene.com/

Labelled down (965):
ABCC1, ABCC4, ABHD16A, ABTB2, ACCSL, ACE2, ACTN1, ACTR2, ACVR1B, ACVR2B, ADAM19, ADAMTS2, ADAMTS9, ADAR, ADD2, ADD3, ADH5, ADO, ADPGK, ADRA2B, AGFG2, AGK, AGPAT3, AIMP2, AK9,
AKAP1, AKTIP, ALAS1, ALDH5A1, AMBRA1, AMFR, AMOT, AMPD3, ANKLE2, ANKS1A, ANXA7, AOAH, ARHGAP18, ARHGAP39, ARL13B, ARL4C, ARMC10, ARMC2, ASAP2, ASF1A, ASPM, ASTN2, ASXL3, ATF5, ATF6,
ATP1B1, ATP2B1, ATP2B4, ATP2C2, ATP7B, ATXN1, ATXN2L, ATXN7L3B, AURKA, B3GALNT1, BACH1, BAIAP2, BANP, BARD1, BARX2, BCL2L10, BCLAF3, BCORL1, BDH2, BICC1, BICRA, BMP15, BMP6, BOD1, BOD1L2,
BPGM, BRCA1, BRD1, BRD3, BRI3BP, BTBD9, BTG4, BUB1B, CABLES2, CALM1, CAMK1D, CAMLG, CAMSAP3, CAMTA2, CAPN7, CAPZA1, CASC3, CASP2, CAST, CBFA2T3, CBLN4, CBX2, CBY1, CCBE1, CCDC127,
CCDC15, CCDC169-SOHLH2, CCDC22, CCDC25, CCDC39, CCDC6, CCDC77, CCM2L, CCNB2, CCNB3, CCNJ, CCZ1, CCZ1B, CD164, CD36, CD55, CDC45, CDC5L, CDC7, CDH3, CDH5, CDS1, CENPK, CENPS, CENPS-CORT,
CEP104, CEP152, CEP162, CEP295, CERS2, CETN3, CFAP92, CGN, CHAC1, CHAMP1, CHD4, CHEK1, CHMP3, CHURC1-FNTB, CILK1, CIRSR, CKS1B, CLCN5, CLDN12, CLDN18, CLEC10A, CLMN, CLSTN3, CMTM4, CMTR1,
CNN3, CNOT11, COL18A1, COL22A1, COMMD10, COPS8, CPEB1, CPSF2, CR2, CREB3L2, CREB5, CRTC1, CRY1, CRYBG1, CRYZ, CSRP1, CSTB, CTTN, CUL5, CUX1, CUX2, CWF19L2, CXXC4, CYB5A, CYB5D1,
CYP20A1, DAAM1, DAAM2, DAB1, DARS1, DAZ1, DAZ2, DAZ3, DAZ4, DAZAP1, DAZL, DCAF1, DCAF5, DCAF7, DCDC2, DCLK2, DCLRE1A, DCT, DDX11, DDX11L8, DDX12P, DDX4, DEDD2, DENND11, DEPDC7,
DGCR8, DHCR7, DIRAS2, DLG1, DLG2, DLG3, DLGAP2, DLGAP5, DMRTB1, DNAAF4, DNAAF5, DNAH11, DNAI7, DNMT1, DNMT3B, DOC2B, DOP1A, DPF1, DPF2, DRC11, DRC9, DROSHA, DUSP19, DUSP7, DVL3,
DYNC1I2, E2F1, EBAG9, EBF2, EEF2K, EFHD1, EI24, EIF2AK1, EIF2AK2, ELAVL2, ELF1, ELK3, ELMO2, ELOVL4, EMILIN2, EMX1, ENTREP1, EPC1, EPN1, EPRS1, EPSTI1, ERAP1, ERBB4, ERCC6, ESCO2,
ESRP1, ETAA1, ETFA, EXOC3L2, EZHIP, EZR, F8A1, F8A2, F8A3, FADS3, FAM110A, FAM120B, FAM13A, FAM161A, FAM167A, FAM174B, FAM184B, FAM193A, FAM199X, FAM219A, FAM220A, FAM220BP, FAM228A, FARP1, FBLN7,
FBXL7, FBXO25, FBXO27, FBXO34, FBXO43, FDFT1, FGF14, FGFR1, FHIP1B, FHOD3, FIP1L1, FMO2, FN1, FNBP1L, FNDC3B, FNTB, FOXK1, FRA10AC1, FRMD3, FRMD4A, FSCN3, FSTL4, FTCD, FURIN, GAB2,
GAB4, GALNT3, GAREM2, GARRE1, GAS2L3, GAS7, GCH1, GCLM, GCOM1, GDF9, GEM, GEMIN5, GGCT, GIGYF1, GINS2, GKAP1, GLRX, GNA12, GNA14, GNG12, GNPDA1, GNPDA2, GNPTG, GOLGA7, GPLD1,
GPR137B, GPR37, GRAMD4, GRB7, GRIK4, GRTP1, GSDME, GSE1, GSK3A, GTF2H2, GTF2H2C, GTF2H2C_2, GTPBP10, GTSE1, GTSF1, H1-0, HAP1, HAPLN3, HAS3, HAUS5, HCN4, HDGF, HENMT1, HERC6, HERPUD2,
HEXB, HHEX, HIC2, HIP1, HMG20A, HMGXB4, HOXA7, HPF1, HRH2, HSF5, HSP90B1, HSP90B2P, HSPA12B, HSPA1L, HSPBAP1, HUNK, HVCN1, IER2, IFNAR2, IGDCC3, IGF2BP3, IGFBPL1, IGFLR1, IGSF11, IGSF3,
IGSF9, IL17RA, IL3RA, IMPA1, ING3, INPP4B, INTS9, IP6K1, IPO8, IQCE, IRAG1, IRAK1BP1, IRF2BPL, IRF6, IRF8, IRGM, ISOC1, ITM2C, ITPK1, ITPR1, IWS1, JAG1, JARID2, JMY, KANK2,
KATNA1, KATNAL1, KCMF1, KCNJ12, KCNJ18, KCNK9, KCNQ1, KDM6A, KDM6B, KIAA0930, KIAA1671, KIF26B, KIF3A, KIF7, KIFBP, KIT, KLF2, KLHL20, KLHL26, KLHL32, KMT2B, KMT2D, KPNA7, LAGE3, LAMB1,
LARP1, LARP7, LDLR, LDLRAD3, LDLRAP1, LEF1, LEPROT, LHX8, LIMA1, LIMD1, LIMK1, LIPE, LMBRD1, LMBRD2, LMO7, LMTK1, LRATD2, LRCH1, LRFN1, LRP1B, LRRC17, LRRC8B, LRRC8E, LRRN4, LRRTM4,
LSM11, LSM14B, LZTS2, MACO1, MACROH2A2, MAEL, MAP2K1, MAP2K7, MAP6D1, MAPK4, MAPK7, MARCHF1, MARCHF4, MAT1A, MB21D2, MCTP1, MEAF6, MECP2, MED20, MED25, MEN1, MEPCE, MEX3D, MFHAS1, MGAT5B,
MICAL2, MICOS10, MIER2, MINDY3, MINDY4B, MIXL1, MLLT1, MLLT11, MMAA, MNAT1, MNT, MOB3B, MOCS1, MOCS2, MORF4L1, MPP2, MRE11, MRPL42, MRPS31, MTF2, MTIF3, MTMR3, MTRFR, MTSS1, MTUS1,
MXD1, MXD4, MYH7B, MYLIP, MYOCOS, MYPOP, MYZAP, NAA30, NACC1, NANOS1, NCAPH, NCK2, NCKAP5L, NEDD1, NEK1, NEMP1, NFKBIA, NFXL1, NHERF1, NHLRC2, NHLRC3, NHSL1, NHSL3, NIPA1, NKD2,
NKX3-1, NLRP2, NLRP4, NLRP7, NLRP9, NME7, NOC3L, NOS1AP, NOSTRIN, NPC1, NPM2, NR2E1, NSL1, NSUN6, NTRK2, NTRK3, NUB1, NUDT16, NUF2, NUMB, NUP37, NXPH1, OFD1, OGFOD1, OLIG1,
OR51E1, ORC5, OTUD3, OTUD7B, OTX2, PALB2, PALLD, PAPSS1, PAQR7, PARD6G, PARP1, PARP12, PARP16, PATL2, PAXIP1, PCDH11X, PCDH11Y, PCGF1, PCID2, PCMTD1, PCNX4, PDCD5, PDE7A, PDLIM2, PDZD7,
PEBP1, PGPEP1, PHACTR3, PHC2, PHEX, PHF21A, PIAS4, PIGU, PIK3C2B, PIK3CD, PINX1, PJA2, PLAGL1, PLCB1, PLEKHA1, PLEKHA4, PLEKHA7, PLEKHF2, PLEKHG1, PLEKHG3, PLIN5, PLPP6, PLS1, PLXNC1, PNPLA2,
POLB, POLR2M, POLR3G, PON2, PORCN, PPFIA1, PPIL4, PPIP5K2, PPP1CB, PPP1R3D, PPP2R5C, PPP3CA, PPT2, PRC1, PRDM10, PRDM16, PRELID2, PREPL, PRIM2, PRKACA, PRKAR2A, PROSER1, PRR12, PRR15, PRRC1,
PSIP1, PSMA4, PTN, PTPN5, PTPRH, PVR, PWP1, PXK, PYCR2, QSOX2, RAB3GAP1, RABGAP1, RABL6, RADIL, RALA, RASSF3, RBL2, RBM46, RBMX2, RCCD1, REC114, REPIN1, RERE, REXO1, REXO2,
RFESD, RGMA, RGS16, RGS2, RHBDF2, RHOT1, RIOK1, RIOX2, RIPOR3, RMC1, RND1, RNF103-CHMP3, RNF122, RNF130, RNF14, RNF157, RNF187, RNF38, ROBO3, RPA1, RPH3A, RRAS2, RSPO2, RSU1, RUNX1T1,
SACK1E, SACM1L, SAMD1, SAMD4A, SASS6, SAXO1, SAYSD1, SCAMP1, SCAP, SCAPER, SCLY, SEC22C, SELENON, SENP8, SEPTIN9, SFMBT1, SGPL1, SH2D4A, SH3BP5, SH3GLB1, SH3KBP1, SHD, SHISA8, SHROOM2, SIGLEC10,
SIGLEC11, SIGLEC16, SKAP2, SKI, SKOR1, SKP2, SLC12A5, SLC12A8, SLC15A4, SLC19A2, SLC1A5, SLC25A42, SLC29A1, SLC35G1, SLC39A10, SLC39A14, SLC43A3, SLC45A3, SLC48A1, SLC49A4, SLC5A11, SLC6A11, SLC6A9, SLC75A1, SLC7A11,
SLC8A2, SLCO3A1, SLCO4A1, SMAD1, SMAD3, SMARCC2, SMC6, SMIM14, SMPD3, SMYD4, SNAP29, SNAPIN, SOHLH2, SOX30, SPG21, SPINDOC, SPR, SPSB1, SRGAP1, SRXN1, SSBP3, SSTR3, STARD3NL, STAU2, STK16,
STK38, STK4, STRBP, STX16, STX2, SUCO, SUGCT, SUGT1, SUPT20H, SUSD3, SUSD6, SUV39H2, SVIP, SYCP2, SYNJ2, SYNJ2BP, SYNM, SYSRN, SYT1, SYT16, SYTL2, SYTL3, SYTL4, TAB1, TADA2A,
TAF1A, TAF4, TAFA2, TAFA4, TAFA5, TAMM41, TAPT1, TAX1BP1, TBC1D10B, TBC1D2B, TBCEL, TCAF1, TCF3, TCF7, TCF7L1, TCFL5, TCHP, TCTN3, TDRD1, TDRP, TECPR2, TECTA, TENT4A, TENT5C, TET3,
TEX9, TFAP2B, TFE3, TGM7, THBS4, THOC2, THRA, THRB, THSD7A, TIAM1, TICRR, TLE2, TLN2, TMBIM1, TMCC1, TMCC2, TMED4, TMED8, TMEM109, TMEM123, TMEM131L, TMEM132B, TMEM14B, TMEM14C, TMEM14DP,
TMEM14EP, TMEM150A, TMEM169, TMEM171, TMEM200A, TMEM229B, TMEM268, TMEM43, TMEM51, TMEM60, TMEM74, TMEM97, TMX4, TNFSF12, TNFSF12-TNFSF13, TNFSF13, TNRC6B, TOB1, TOGARAM2, TOM1L1, TOX, TP53INP2, TPD52, TPK1, TPRG1,
TRAM2, TRIM11, TRIM32, TRIM34, TRIM43, TRIM43B, TRIM49, TRIM49B, TRIM49C, TRIM49D1, TRIM49D2, TRIM51, TRIM51G, TRIM6, TRIM62, TRIM64, TRIM64B, TRIM64C, TRIM77, TRIM8, TRMT11, TROAP, TSG101, TSPAN18, TSPAN5,
TSTD2, TTC5, TTYH2, TUBA4A, TUBG1, TUBG2, TXNDC5, TYW3, UACA, UBE2D2, UBE2H, UBE2Q2, UBR2, UCHL5, UFL1, UGP2, UHRF1, UNC13C, UNKL, UPB1, USF2, USP13, USP2, USP35, USP44,
USP45, USP53, VEZF1, VGLL4, VIL1, VPS37A, VPS72, VWA5A, WASF2, WBP2, WDR41, WDR53, WDR70, WEE2, WFDC2, WIPF2, WLS, WWC2, WWOX, XKR8, XRN1, XYLT1, YBX2, YEATS4, YES1,
YPEL1, ZAR1, ZAR1L, ZBTB16, ZBTB33, ZBTB39, ZBTB45, ZBTB49, ZBTB7C, ZBTB8B, ZC2HC1B, ZC3H7A, ZC3H8, ZCCHC2, ZCWPW1, ZDHHC18, ZFAND2A, ZFHX3, ZFP36, ZHX3, ZMYM3, ZNF22, ZNF235, ZNF280C, ZNF362,
ZNF395, ZNF420, ZNF445, ZNF483, ZNF609, ZNF618, ZNF641, ZNF652, ZNF664, ZNF746, ZNF878, ZSCAN21, ZSCAN29, ZSWIM3, ZSWIM4

Gene set: PMC9246109-pbio.3001682.s003.xlsx-deseq MZT dn-Ensembl Gene ID Or TE ID
Study: PMC9246109
